Gene list: negative regulation of anoikis
Species: Homo sapiens
Database: Harmonizome dataset GO Biological Process Annotations 2025
Description: Any process that stops, prevents or reduces the frequency, rate or extent of anoikis. (Gene Ontology, GO_2000811)
Link: http://amigo.geneontology.org/amigo/term/GO:2000811
Set type: biological process
Association: gene-biological process associations from curated gene annotations
Measurement: association by literature curation

Genes (18):
ZNF304, CEACAM6, SRC, PTRH2, SNAI2, ITGA5, MCL1, NOTCH1, BCL2L1, CEACAM5, BCL2, PDK4, PIK3CA, ITGB1, PIK3R3, CAV1, TLE1, PTK2
